Organism: Rattus norvegicus
Source: miEAA, GO Annotations indirect mature

microRNAs (6):
rno-miR-30c-5p, rno-miR-30a-5p, rno-miR-181a-5p, rno-miR-30b-5p, rno-miR-34a-5p, rno-miR-210-5p

microRNA set: oligodendrocyte apoptotic process (GO:0097252)
